GO term: 4-aminobutyrate transaminase complex
Species: Rattus norvegicus
Database: Gene Ontology annotations
Description: A homodimeric protein complex that possesses 4-aminobutyrate transaminase activity.
Identifier: GO:0032144
Synonyms: ABAT complex; GABA transaminase complex; GABA-T complex
Parent terms: is a intracellular protein-containing complex; is a transferase complex
Aspect: cellular component
Evidence codes: IEA electronic annotation; ISO sequence orthology; ISS sequence or structural similarity

Genes annotated directly (1):
- Abat (4-aminobutyrate aminotransferase): part of, ISS; IEA; ISO
